Organism: Schizosaccharomyces pombe
Source: Gene Ontology annotations
Aspect: cellular component
Evidence codes: EXP inferred from experiment; IDA direct assay

Genes annotated directly (7):
- cdc42 (Rho family GTPase Cdc42): is active in, IDA (existence overlaps cellular response to heat) PMID:24146635
- myo52 (myosin type V): is active in, IDA (existence overlaps cellular response to heat) PMID:24146635
- pom1 (DYRK family cell polarity protein kinase Pom1): is active in, IDA (existence overlaps cellular response to glucose starvation) PMID:26443240
- rga4 (Rho-type GTPase-activating protein Rga4): is active in, IDA PMID:17377067; EXP PMID:21849474; IDA PMID:24146635
- rga6 (Rho-type GTPase-activating protein Rga6): is active in, IDA PMID:26960792
- sec6 (exocyst complex subunit Exo3): is active in, IDA (existence overlaps cellular response to heat) PMID:24146635
- tea4 (tip elongation aberrant protein Tea4): is active in, IDA (existence overlaps cellular response to glucose starvation) PMID:26443240

Further genes annotated to more specific terms (2):
skb1 slf1

GO term: lateral cell cortex
The region directly beneath the plasma membrane of the lateral portion of the cell.
Identifier: GO:0097575
Parent terms: is a cell cortex region; part of lateral part of cell
Child terms with annotated genes: lateral cortical node (2)
